Disease: Noonan syndrome 4
Species: Homo sapiens
Database: Rat Genome Database disease ontology annotations
Description: A Noonan syndrome that has material basis in heterozygous mutation in the SOS1 gene on chromosome 2p22.
Identifier: DOID:0060582
Synonyms: NS4
Parent terms: is a autosomal dominant disease; is a Noonan syndrome
Evidence codes: EXP inferred from experiment; IAGP association of genotype and phenotype; ISO sequence orthology; ISS sequence or structural similarity

Genes annotated directly (1):
- SOS1 (SOS Ras/Rac guanine nucleotide exchange factor 1): EXP from CTD; IAGP from ClinVar; IAGP from OMIM; 23 more
